# Primary Progressive Aphasia (disorder)

Organism: Homo sapiens
Source: Enrichr library DisGeNET
Set type: genes associated with a disease
Resource: https://www.disgenet.org

Genes (17):
- MAPT (microtubule associated protein tau)
- PSEN1 (presenilin 1)
- TOMM40 (translocase of outer mitochondrial membrane 40)
- PPA1 (inorganic pyrophosphatase 1)
- APOC1 (apolipoprotein C1)
- LRRK2 (leucine rich repeat kinase 2)
- APOE (apolipoprotein E)
- LAMC2 (laminin subunit gamma 2)
- FOXP2 (forkhead box P2)
- TARDBP (TAR DNA binding protein)
- GRN (granulin precursor)
- GBA1 (glucosylceramidase beta 1)
- VCP (valosin containing protein)
- PRNP (prion protein (Kanno blood group))
- C9orf72 (C9orf72-SMCR8 complex subunit)
- CSF2 (colony stimulating factor 2)
- APP (amyloid beta precursor protein)
